microRNA set: Fmn2
Species: Mus musculus
Database: miEAA, miRTarBase mature

microRNAs (4):
mmu-let-7b-5p, mmu-miR-26a-5p, mmu-miR-297a-5p, mmu-miR-425-5p
